# TIE1 (tyrosine kinase with immunoglobulin like and EGF like domains 1)

Organism: Homo sapiens
Source: KEA3, ARCHS4.coexp library
Content: genes co-expressed with the kinase across public RNA-seq samples

Co-expressed genes (300):
CGNL1 NHERF2 PLVAP BMP6 PALD1 HYI TSPAN18 TM4SF18 SOX17 AFAP1L1 SOX7 CCM2L ZC3H7B DOCK6 CD34 LAMB1 SERPINH1 SRPX2 EXOC3L1 FBLIM1 RHOJ C1QTNF5 TACC1 MSN COL18A1
ANGPT2 BCAR1 FAM171A1 DLL4 TIPE3 KANK3 FLT1 EHD4 PLXNA2 RAMP2 APLP2 FURIN PPM1F GPR4 ICAM2 SNRK DYSF GRAP MEGF6 LAMB2 SHANK3 ELK3 TXNRD2 JAM3 FOXC2
MCAM TNFRSF10B PALMD TANC1 SEMA6B CDK17 LAMA4 EFEMP1 DAB2IP PROCR SH3TC1 PEAR1 EDN1 LYVE1 DIPK1B CLDN5 DNASE1L1 RHOC RALB CDH13 TIPE1 HECW2 PCDH1 TAMALIN AOC3
SH3D19 FBXL7 ARHGEF28 GLCE BACE2 GASK1B EMCN RHOB TNS1 PLSCR4 EPHB4 MTUS1 PPFIBP1 BGN LAMC1 ANKRD1 ARRB1 APLN RASIP1 SEMA3G DOCK9 PHLDB1 RIPOR1 ARHGAP31 BOK
ECSCR GIPC3 SMTN FAM124B NOTCH1 PECAM1 APLNR UBTD1 CD151 ADGRF5 NTN4 IL6ST KIF1C BTNL9 SELENON DOCK4 CALCRL TGFBR2 MYCT1 CD93 ARHGEF15 FGD5 PPP1R16B GDPD5 JCAD
GNAI2 ART4 TSPAN9 APP HSPA12B SLC29A1 RAPGEF3 RGS3 ADAMTS7 TP53I11 COL15A1 NID1 EOGT GALNT1 TXNDC5 THSD1 CAVIN1 FLT4 RASGRP3 ARAP3 GPIHBP1 PARVB MMRN2 LOXL2 SPTBN1
ERG ALPK3 UNC5B SH2B3 HTR1B FMNL3 DAPK3 NPR1 ESAM PRCP CDH5 EPAS1 JAG2 ARHGAP29 RBMS2 SHROOM4 BCL6B TGM2 TAOK2 SPNS2 PLEKHG1 CD9 CARD6 P3H3 MYH9
DLC1 PTPRB MMP1 ACVRL1 VAT1 TDRD10 RAI14 TMEM255B ADAMTS18 SHE PKN1 FLI1 TINAGL1 GIMAP8 ADGRA2 BMX TRIOBP FAM43A ARHGEF17 COL4A2 SH3BP5 PCDH12 PDGFB GRK5 PRXL2A
KIAA1671 RPS6KA2 THBS1 TNS2 CRIP2 MMP14 HHIP PVR ADCY4 FLNB MMRN1 DOCK1 SEC14L1 VASH1 ITGA9 SERPINE1 DCHS1 ESM1 PIEZO2 EHD2 PXDC1 FKBP1A ADAM15 PRSS23 NRP2
CHST1 ENG NDST1 HYAL2 CD109 CYYR1 PIP5K1C COL8A1 SH3GL1 COL13A1 MYO1C PTPRM MAPK11 TSPAN14 CLEC14A SEMA3F LUZP1 PREX2 MAP3K11 HOMER3 VWF CPNE2 SRPX PALM2AKAP2 PGF
SHC1 TNFSF18 PLOD1 WWTR1 EGFL7 HSPG2 LDB2 HDAC7 PLXND1 CRIM1 SOX18 SYNPO KCTD12 GJA4 VWFP1 PXDN FZD4 SASH1 LTBP2 NYNRIN EMP1 ROBO4 NOS3 NRP1 PDE2A
CCL14 ZNF521 ITGA5 N4BP3 SCARF1 F2R CCN2 BCR SWAP70 KDR LRRC32 EFNB2 FSCN1 TNFRSF10D IGFBP7 TEK ADGRL4 ECE1 NOTCH4 COL4A1 CASKIN2 CAV1 GJA5 CDC42BPB ABI3BP
